H3K36me3 small intestine mm9
Mus musculus, Enrichr library ENCODE Histone Modifications 2015

Set type: genes marked by a histone modification in a cell type, from ChIP-seq
Resource: http://genome.ucsc.edu/ENCODE/downloads.html

Genes (1999):
0610005C13Rik, 0610009L18Rik, 0610030E20Rik, 0610039K10Rik, 0610040F04Rik, 1110038B12Rik, 1600020E01Rik, 1700003D09Rik, 1700007J10Rik, 1700008J07Rik, 1700012D01Rik, 1700030A11Rik, 1700034H15Rik, 1700034P13Rik, 1700042O10Rik, 1700048M11Rik, 1700067K01Rik, 1700094J05Rik, 1700102P08Rik, 1700109H08Rik, 1700110K17Rik, 1700119H24Rik, 1700120C14Rik, 1810009A15Rik, 2010320M18Rik,
2310033P09Rik, 2310061I04Rik, 2410004B18Rik, 2410017I17Rik, 2410021H03Rik, 2510039O18Rik, 2610020C07Rik, 2900026A02Rik, 3110009E18Rik, 3110021N24RIK, 3110056K07Rik, 3200001D21Rik, 4930442L01Rik, 4930447N08Rik, 4930455C13Rik, 4930474M22Rik, 4930487H11Rik, 4930533B01Rik, 4930539J05Rik, 4930549G23Rik, 4930562F07Rik, 4930565N06Rik, 4930579G18Rik, 4930590J08Rik, 4930594C11Rik,
4931403G20Rik, 4931431C16Rik, 4931440J10Rik, 4933400F21Rik, 4933406J10Rik, 4933416M07Rik, 4933427D14Rik, 4933431E20Rik, 5830454E08Rik, 6230400D17Rik, 6330418K02Rik, 6430550D23Rik, 6430562O15Rik, 9330020H09Rik, 9330179D12Rik, 9430060I03Rik, A130010J15Rik, A330023F24Rik, A430088P11Rik, A530013C23Rik, A730008H23Rik, A830082N09Rik, A930013F10Rik, A930019D19Rik, A930041C12Rik,
Aars2, Abca7, Abcb1a, Abcb6, Abcc2, Abcf3, Abhd1, Abhd11os, Abhd16a, Abhd3, Abt1, Acaca, Acad10, Acads, Ackr4, Aco1, Aco2, Acot8, Acrbp, Acss2os, Actb, Actg1, Actr8, Acy3, Adam1a,
Adat1, Adcy10, Adcy4, Adgrl2, Adh5, Adnp, Adprhl1, AF357399, Afg2b, Afg3l2, Agbl2, Ahsa1, AI467606, AI507597, AI837181, Aifm3, Aip, Airn, Akp3, Aldob, Alg11, Alkbh3os1, Alkbh4, Alkbh7, Alpi,
Alyref, Amdhd2, Amh, Amigo1, Amigo3, Amot, Anapc1, Anapc11, Anapc2, Anapc5, Angptl3, Angptl7, Angptl8, Ankrd49, Ankrd61, Anpep, Aoc2, Apba3, Apbb3, Apoa1, Apoa4, Apom, Apon, Araf, Arf5,
Arf6, Arfgap3, Arfip2, Arhgap23, Arhgap27, Arhgap27os3, Arhgap5, Arhgdia, Arhgef19, Arhgef2, Arhgef39, Arid3b, Arid4a, Arl2bp, Arl4d, Arl6ip4, Armcx5, Ash1l, Astl, Atat1, Atf4, Atf6b, Atg4d, Atp1a1, Atp5f1a,
Atp5f1b, Atp5f1c, Atp5f1d, Atp5f1e, Atp5mc3, Atp5me, Atp5mf, Atp5pd, Atp5po, Atp6v0b, Atp6v0c, Atp6v0c-ps2, Atp7b, Atxn7l3b, AU040972, Aup1, Aurkaip1, AV051173, AY074887, B130034C11Rik, B230217C12Rik, B3galt4, B3gat3, B3gnt8, B3gnt9,
B4galnt1, B4galt2, B4galt3, B4galt5, B4galt7, Babam1, Bacc1, Baiap2l2, Bax, Baz1b, Baz2a, Bbs1, BC002163, BC005624, BC017158, BC024978, BC029722, BC031181, BC037034, BC048609, BC049352, BC055324, BC090627, Bcat2, Bckdk,
Bcs1l, Bhlha15, Bhlhe40, Bicra, Bicral, Birc2, Birc3, Bkgd, Bloc1s2, Bltp2, Bola2, Bola3, Brd8, Brd8dc, Bricd5, Brk1, Brwd1, Bscl2, Btbd6, Btf3, Btnl4, Btnl6, C1qtnf12, C330013E15Rik, Ca9,
Cacna1c, Cacna1d, Calm1, Calr, Camk2g, Camta2, Capn1, Capn15, Capn3, Casc3, Casp4, Catsper4, Cbr1, Cbx5, Ccdc121rt3, Ccdc154, Ccdc157, Ccdc186, Ccdc51, Ccdc62, Ccdc74a, Ccdc78, Ccdc97, Ccnl1, Ccnl2,
Cct6a, Cct8, Cd2bp2, Cd68, Cdc42ep5, Cdca3, Cdh17, Cdk2ap2, Cdk4, Cdk7, Cdk9, Cdkn1b, Cdkn2b, Cdo1, Cdon, Cdt1, Ceacam1, Cebpz, Cel, Cenatac, Cep135, Cep192, Cep89, Cep95, Cetn3,
Cfap119, Cfap141, Cfap210, Cfap53, Cfap97, Cfl1, Cfl2, Cflar, Chchd1, Chd2, Chd8, Chek2, Cherp, Chkb, Chml, Chmp2a, Chtop, Cideb, Cirbp, Cited2, Ciz1, Ckap5, Ckb, Ckmt1, Clasrp,
Cldn15, Cldn20, Cldn25, Clec2e, Clec2h, Clhc1, Clic3, Clic5, Clint1, Clp1, Cmya5, Cnih2, Cnot12, Cnot2, Cnot7, Cnppd1, Cnpy2, Cntf, Coa4, Coa5, Commd5, Comtd1, Copa, Copb1, Copb2,
Cope, Copg1, Coq4, Coro2a, Cox14, Cox15, Cox17, Cox18, Cox19, Cox20, Cox5b, Cox6a1, Cox6b1, Cox7a1, Cox7c, Cox8a, Cox8b, Cpeb4, Cpne9, Cps1, Cpsf7, Cpt1b, Cracd, Cramp1, Creb3,
Crebzf, Crybg2, Crybg3, Crygs, Cs, Csnk1a1, Csnk2b, Cstb, Cstf2t, Ctdnep1, Ctrl, Ctu2, Ctxn1, Cul7, Cul9, Cutc, Cxcl16, Cxcr6, Cxxc1, Cyba, Cyp26c1, Cyp4f14, D130020L05Rik, D17H6S53E, D330023K18Rik,
D330041H03Rik, D4Ertd617e, D5Ertd579e, D730005E14Rik, D8Ertd738e, Dapk3, Dazap2, Dbr1, Dcaf11, Dcaf12, Dcdc2b, Dctn5, Dcxr, Ddah2, Ddi2, Ddit4, Ddt, Ddx24, Ddx41, Ddx5, Ddx52, DEAR1, Denr, Depp1, Dhcr7,
Dhps, Diaph1, Disp2, Dmac2, Dnaaf2, Dnah10, Dnajb14, Dnajb3, Dnajb7, Dnajc14, Dnajc22, Dnajc9, Dnase1, Dnd1, Dnmt3aos, Doc2g, Dok3, Dpp4, Dqx1, Drap1, Dtx3l, Dtymk, Dusp1, Dusp11, Dusp2,
Dvl2, Dxo, Dynll1, Dynlt4, E030011O05Rik, E130304I02Rik, E130310I04Rik, E230016M11Rik, E2f4, E330033B04Rik, Ears2, Eci1, Ecm1, Edf1, Edn2, Edrf1, Eef1a1, Eef1b2, Egfl8, Egr1, Eid3, Eif1, Eif1a, Eif1ad, Eif2a,
Eif2ak2, Eif2b1, Eif2b2, Eif3g, Eif3i, Eif3l, Eif4a1, Eif4a2, Eif4ebp3, Eif4g1, Eif4g2, Eif6, Elac2, Elf1, Elf2, Elmo3, Elof1, Emc9, Eme2, Eml3, Emsy, Endog, Entr1, Entrep3, Epb41l4aos,
Erg28, Ergic3, Erlin1, Erln, Errfi1, Espnl, Esrra, Ess2, Etv3, Exoc8, Exosc3, Exosc6, Exosc9, F2rl2, Fabp1, Fabp2, Fadd, Fam174c, Fam187b, Fam229a, Fam32a, Fam98c, Fan1, Farp2, Fat1,
Fau, Fbh1, Fbrs, Fbxl12, Fbxo25, Fcer1g, Fchsd2, Fdx2, Fermt3, Fgf22, Fibp, Fignl2, Fiz1, Flot1, Fmo4, Fos, Foxp1, Foxred1, Fpgt, Frey1, Frmd8, Frs3os, Fscn3, Ftl1, Fus,
Gabarap, Gabarapl2, Gadd45a, Gadd45b, Gadd45g, Gale, Galnt4, Gan, Ganc, Gapdh, Garre1, Gas5, Gata5os, Gatad2b, Gba1, Gcn1, Gcnt7, Gdap10, Gdi1, Get3, Ghrl, Gid8, Gimap9, Gjc2, Glb1l,
Glce, Glrx, Gm10052, Gm10336, Gm10390, Gm10653, Gm10768, Gm10791, Gm10804, Gm10814, Gm11201, Gm11517, Gm11944, Gm12191, Gm12238, Gm12359, Gm14057, Gm15350, Gm15421, Gm15471, Gm15708, Gm15760, Gm15772, Gm16617, Gm16675,
Gm16793, Gm16833, Gm16973, Gm16982, Gm17066, Gm19461, Gm19557, Gm19897, Gm20300, Gm20337, Gm2518, Gm3086, Gm3219, Gm5512, Gm5617, Gm5643, Gm5801, Gm5901, Gm6402, Gm6525, Gm6548, Gm6607, Gm6654, Gm6793, Gm7367,
Gm7694, Gm9079, Gm9961, Gmip, Gna11, Gnai3, Gnb5, Gng14, Gnl1, Gnl3, Gnpat, Gnrh1, Golga1, Golgb1, Gp1bb, Gpaa1, Gpank1, Gpn2, Gpr107, Gpr108, Gpr151, Gpr18, Gpr21, Gpr35, Gps1,
Gps2, Gpx1, Gpx2-ps1, Gramd1b, Grin2c, Gsdmd, Gsto2, Gstp1, Gtf2f1, Gtf2h3, Gtpbp6, Guca2a, Guca2b, Gzmm, H1f6, H2-Aa, H2-K1, H2-T23, H2-T27, H2ax, H3f3b, Hamp, Hapstr1, Hars1, Hax1,
Ppox, Hdac11, Hdac4, Heatr3, Hectd3, Hectd4, Hes1, Hgh1, Hgs, Higd1b, Hint1, Hk1, Hmces, Hmg20b, Hmgb2, Hmgn2, Hmgxb3, Hnf4aos, Hnrnpa0, Hnrnpa1, Hnrnpa3, Hnrnpdl, Hnrnph1, Hnrnpl, Hscb,
Hsd17b8, Hsf4, Hsf5, Hsp90aa1, Hsp90b1, Hspa13, Hspa5, Hspa8, Hspb6, Hspd1, Hspe1, Htatsf1, Htr2b, Htra4, Hyls1, Hypk, Id1, Ide, Idh3b, Iffo1, Ifi27, Ifi27l2a, Ifi35, Ifitm5, Ifngr1,
Igbp1, Igflr1, Igsf6, Ik, Il10rb, Il11ra1, Il17c, Il17rc, Il18bp, Il20rb, Impdh2, Ino80, Ino80e, Inpp5e, Insl3, Ints1, Ints5, Ip6k2, Ipmk, Ipo4, Irak1, Ireb2, Irf2bp2, Irf9, Irgq,
Isyna1, Itga10, Itgb1bp2, Itpripl1, Itpripl2, Jaml, Jmjd7, Jmjd8, Jun, Junb, Kat2a, Kat5, Kazn, Kbtbd7, Kcnj13, Kcnj14, Kcnk7, Kcnq1ot1, Kcnrg, Rbp2, Kdm6b, Khdc4, Khnyn, Kif14, Kif20a,
Kif23, Kif4, Sco1, Klc4, Klf2, Klf5, Klhl9, Kri1, Krt10, Krt19, Krt8, Ktn1, Lamp2, Lasp1, Lcat, Lcor, Lcorl, Lct, Ldhal6b, Ldlrad1, Leap2, Lenep, Leng1, Leng8, Leng9,
Lgalsl, Lima1, Limd1, Lime1, Lin37, Lin7b, Lman2, Lmln, LOC106740, LOC547349, Lpar2, Lpgat1, Sap25, Lrp10, Lrriq3, Lrrtm2, Lrsam1, Lsm10, Lsm7, Lsmem1, Lsr, Ltbr, Ltn1, Ly6g5b, Lypd8,
Lypla2, Lysmd4, Mab21l2, Maf, Maml1, Man2c1, Manf, Map2k2, Map3k13, Mapda, Mapkap1, Marchf7, Marcksl1-ps4, Marveld2, Max, Mcfd2, Mcl1, Mcrs1, Mcts2, Mdh2, Mdm2, Mdp1, Mea1, Meaf6, Med11,
Med12, Med23, Med25, Mepce, Mertk, Mettl18, Mettl27, Mfng, Mgam, Mgat4a, Mical2, Micos13, Mid2, Mir101a, Mir101b, Mir103-1, Mir103-2, Mir106b, Mir107, Mir1190, Mir1224, Mir1249, Mir126a, Mir128-1, Mir1306,
Mir133a-1, Mir140, Mir142, Mir143, Mir144, Mir146, Mir147, Mir150, Mir15a, Mir16-1, Mir17, Mir17hg, Mir18, Mir181a-2, Mir181b-2, Mir182, Mir1839, Mir1843a, Mir1843b, Mir185, Mir186, Mir1892, Mir1894, Mir1896, Mir1898,
Mir1902, Mir192, Mir1930, Mir1933, Mir1936, Mir194-1, Mir194-2, Mir1943, Mir1947, Mir1949, Mir1951, Mir1953, Mir195a, Mir1960, Mir1964, Mir1967, Mir1968, Mir1981, Mir1982, Mir199a-1, Mir199b, Mir19a, Mir19b-1, Mir1a-2, Mir1b,
Mir200a, Mir200b, Mir200c, Mir207, Mir20a, Mir210, Mir215, Mir219a-2, Mir21a, Mir22, Mir22hg, Mir23a, Mir23b, Mir24-1, Mir24-2, Mir25, Mir26a-1, Mir26a-2, Mir26b, Mir27a, Mir27b, Mir2861, Mir29a, Mir29b-1, Mir29b-2,
Mir29c, Mir301, Mir302a, Mir302b, Mir302c, Mir302d, Mir3057, Mir3058, Mir3060, Mir3061, Mir3062, Mir3064, Mir3066, Mir3068, Mir3069, Mir3074-1, Mir3074-2, Mir3075, Mir3076, Mir3082, Mir3087, Mir3091, Mir3094, MIR3096, MIR3096B,
Mir3097, Mir30a, Mir30b, Mir30c-1, Mir30d, Mir30e, Mir31, Mir3100, Mir3101, Mir3103, Mir3108, Mir3109, Mir3112, Mir32, Mir320, Mir324, Mir326, Mir328, Mir331, Mir335, Mir343, Mir3473a, Mir3473c, Mir3473d, Mir3474,
Mir367, Mir374b, Mir374c, Mir3960, Mir3971, Mir421, Mir429, Mir451a, Mir466i, Mir497, Mir5046, Mir5098, Mir5101, Mir5107, Mir5113, Mir5114, Mir5116, Mir5119, Mir5121, Mir5123, Mir5132, Mir5134, Mir546, Mir664, Mir671,
Mir674, Mir677, Mir678, Mir684-1, Mir686, Mir687, Mir693, Mir697, Mir7-1, Mir700, Mir702, Mir704, Mir706, Mir709, Mir718, Mir719, Mir761, Mir802, Mir877, Mir92-1, Mir93, Mir98, Mirlet7a-1, Mirlet7b, Mirlet7d,
Mirlet7f-1, Mirlet7f-2, Mirlet7g, Mknk2, Mlf2, Mmab, Mmp14, Mgat2, Mpc1l, Mpp4, Mpzl2, Mrpl12, Mrpl17, Mrpl18, Mrpl22, Mrpl24, Mrpl28, Mrpl32, Mrpl49, Mrpl51, Mrpl52, Mrpl53, Mrpl9, Mrps12, Mrps14,
Mrps18b, Mrps2, Mrps21, Mrps27, Mrps34, Mrto4, Msantd4, Msh4, Msmp, Mss51, Mtarc1, Mterf4, Mtrf1l, Mul1, Mvp, Mybbp1a, Mydgf, Myg1, Myl12b, Myo15a, Myo18a, Myo1a, Naa10, Nabp2, Nadk,
Nap1l5, Naprt, Ncapd2, Nckipsd, Ncor1, Ndor1, Ndst2, Ndufa1, Ndufa12, Ndufa3, Ndufa7, Ndufaf3, Ndufaf7, Ndufb8, Ndufs1, Ndufs5, Ndufs8, Ndufv1, Ndufv3, Nelfb, Nelfe, Nemf, Neu1, Nfkbid, Ngdn,
Nherf1, Nherf4, Nif3l1, Nipal3, Nkiras1, Nkiras2, Nlgn3, Nlrc3, Nlrc5, Nlrp6, Nlrp9b, Nme2, Nnat, Nom1, Nop2, Nop56, Noxred1, Npb, Npc1l1, Npff, Nploc4, Npm3, Nr1d1, Nr1h2, Nr3c1,
Nras, Nrbp2, Nrn1l, Nsd2, Nsd3, Nsun2, Nsun5, Ntpcr, Nuak2, Nubp1, Nubp2, Nudcd1, Nudt17, Nxf1, Oaz1, Oaz1-ps, Ociad1, Odad1, Ogg1, Olfml3, Omp, Id3, Orai3, Ormdl2, Os9,
Osbpl10, Osbpl7, Osgep, Otud6b, Ovca2, Oxa1l, Pacs1, Pagr1a, Parn, Parp9, Pars2, Pcbd2, Pcbp1, Pcbp2, Pcgf1, Pcif1, Pck1, Pcna, Pcp2, Pcyt2, Pdcd2, Pdcd6, Pde6g, Pdf, Pdhb,
Pdrg1, Pdzd11, Pelo, Pex39, Pex5, Pgd, Pggt1b, Ggt1, Pgp, Pgpep1, Phb1, Phf11c, Phf23, Phf5a, Phip, Phkg1, Phospho2, Phrf1, Phykpl, Pibf1, Pigc, Pigo, Pik3ca, Pip5kl1, Pitpnm1, Pla2g4b, Plac8,
Plagl2, Plcb3, Plce1, Plekha4, Plekha7, Plin2, Plp2, Plpp2, Plpp5, Plrg1, Pmch, Pmpca, Pmpcb, Pnkd, Pnldc1, Pnma1, Pnn, Pnpla6, Pnrc2, Pofut4, Poldip2, Poldip3, Polg, Polg2, Polr1h,
Polr2a, Polr2c, Polr2k, Pomgnt1, Pou2af3, Pou6f1, Ppan, Ppcdc, Ppdpf, Ppif, Ppifos, Ppil4, Ppip5k1, Ppp1ca, Ppp1r10, Ppp1r14b, Ppp1r15a, Ppp1r35, Ppp4r1, Ppt2, Praf2, Pramel12, Prap1, Prdx2, Prdx3,
Preb, Prelid1, Prelid3b, Prickle3, Prkag2os1, Prkcsh, Prkrip1, Prorsd1, Prpf40a, Prpsap1, Prpsap2, Prr13, Prr14, Prr15, Prr15l, Prr22, Prrc2a, Prss30, Prss48, Prss53, Psd3, Psma2, Psma4, Psmb4, Psmb5,
Psmb6, Psmb8, Psmc1, Psmc3ip, Psmc5, Psmd13, Psmd6, Psme2, Psme3, Psmg3, Pspn, Tep1, Ptger4, Ptk7, Ptprcap, Ptprh, Ptrh1, Pttg1, Purb, Pwp2, Pygo2, Qars1, Qtman, R3hdm2, Rab24,
Rab7, Rab8a, Rabac1, Rabggta, Rabggtb, Rack1, Rad23a, Rad9a, Ran, Ranbp1, Rapgefl1, Rbck1, Rbm15, Rbm15b, Rbm22, Rbm3, Rbm3os, Rbm42, Rbm4b, Rbm7, Rccd1, Rce1, Rcn2, Rdh13, Rdh5,
Recql5, Reep2, Reg3b, Reno1, Rep15, Resf1, Rex1bd, Rfc3, Rfk, Rflnb, Rfng, Rgl2, Rhbdl1, Rhof, Ric8a, Rilp, Rin1, Ring1, Rint1, Rlf, Rnf113a1, Rnf123, Zfp36, Rnf151, Rnf166,
Rnf181, Rnf225, Rnf40, Rnf6, Rnpc3, Rnps1, Rogdi, Ropn1l, Rpf2, Rph3al, Rpl10, Rpl10a, Rpl11, Rpl12, Rpl13, Rpl14, Rpl15, Rpl17, Rpl18, Rpl19, Rpl21, Rpl22, Rpl22l1, Rpl23, Rpl23a,
Rpl24, Rpl26, Rpl27, Rpl27a, Rpl28, Rpl29, Rpl3, Rpl30, Rpl31, Rpl32, Rpl34, Rpl35, Rpl36, Rpl36al, Rpl37, Rpl37a, Rpl37rt, Rpl38, Rpl39, Rpl7a, Rpl7l1, Rpl8, Rplp0, Rplp1, Rplp2,
Rps10, Rps11, Rps12, Rps13, Rps15, Rps15a, Rps16, Rps18, Rps19, Rps2, Rps20, Rps21, Rps24, Rps25, Rps26, Rps27, Rps27a, Rps27l, Rps27rt, Rps28, Rps3a1, Rps4x, Rps5, Rps6, Rps6ka1,
Rps6ka4, Rps6kb2, Rps7, Rps8, Rps9, Rpsa, Rrbp1, Rrh, Rrp1, Rrp36, Rsl24d1, Rsph6a, Rsph9, Rtraf, Rusc1, S100a16, Sack1b, Sack1e, Safb, Safb2, Samd10, Sap30bp, Sarnp, Sars2, Sbds,
Scamp3, Scarf1, Scarna10, Scarna13, Scarna2, Scarna3a, Scarna3b, Scarna6, Scarna8, Scarna9, Sco2, Scrib, Scyl1, Scyl3, Sdc4, Sdhaf2, Sdhd, Sec61a1, Sec61b, Sec61g, Secisbp2, Selenoi, Selenok, Sephs2, Sepsecs,
Serinc3, Serp1, Serpinb1a, Serpinc1, Serpind1, Serpinf2, Setd1b, Wbp4, Sf3a1, Sf3a3, Sf3b2, Sf3b4, Sfn, Sgpl1, Sh3d19, Sh3rf1, Shank2, Shfl, Siah1b, Sidt2, Sigmar1, Sipa1, Sipa1l2, Sirt3, Sirt4,
Sirt5, Sis, Slain1os, Slbp, Slc16a5, Slc17a9, Slc20a1, Slc22a13b, Slc23a4, Slc25a10, Slc25a11, Gda, Slc25a17, Slc25a2, Slc25a22, Slc25a34, Slc25a45, Slc25a5, Slc26a6, Slc35a2, Slc35a4, Slc35b1, Slc35e2, Slc37a4, Nat2,
Slc38a6, Slc39a1, Slc39a2, Slc39a3, Slc39a5, Slc3a2, Slc43a2, Slc44a4, Slc46a3, Slc50a1, Slc51a, Slc52a2, Slc5a1, Slc5a5, Slc61a1, Slc6a19, Slc6a19os, Slc7a8, Lat2, Slc7a9, Slc9a3, Slfn5os, Slfnl1, Slx1b, Slx4, Slx9,
Smarcad1, Smg8, Smim22, Smim24, Smim26, Smim41, Smim7, Smndc1, Snapc4, Snapc5, Snhg1, Snhg12, Snhg5, Snhg6, Snhg8, Snhg9, Snip1, Snora15, Snora16a, Snora17, Snora19, Snora20, Snora21, Snora23, Snora24,
Snora26, Snora28, Snora2b, Snora3, Snora30, Snora31, Snora33, Snora34, Snora36b, Snora41, Snora43, Snora44, Snora52, Snora5c, Snora61, Snora62, Snora64, Snora65, Snora68, Snora69, Snora70, Snora74a, Snora75, Snora78, Snora7a,
Snora81, Snord100, Snord11, Snord110, Snord111, Snord12, Snord123, Snord15b, Snord16a, Snord17, Snord19, Snord1a, Snord1b, Snord1c, Snord2, Snord22, Snord23, Snord32a, Snord33, Snord34, Snord35a, Snord35b, Snord37, Snord38a, Snord42a,
Snord42b, Snord43, Snord45b, Snord47, Snord4a, Snord52, Snord53, Snord55, Snord57, Snord58b, Snord65, Snord66, Snord67, Snord68, Snord69, Snord7, Snord70, Snord71, Snord72, Snord73a, Snord73b, Snord8, Snord82, Snord83b, Snord85,
Snord87, Snord88a, Snord88c, Snord89, Snord90, Snord91a, Snord92, Snord93, Snord95, Snord96a, Snord99, Snrpa, Snx16, Snx17, Snx19, Snx20, Snx22, Snx25, Snx6, Sox15, Spaca4, Spag1, Spata25, Spata32, Spata6l,
Sphk2, Spib, Spint2, Spmap1, Spmip1, Spmip10, Sppl2b, Sprtn, Spryd4, Spsb2, Sra1, Srebf1, Srek1, Srpk1, Srpra, Srrd, Srsf2, Srsf3, Srsf5, Srsf6, Srxn1, Ssbp1, Ssna1, Ssr2, Stac3,
Stambp, Stard3, Stat1, Stk11, Stk16, Stk35, Stk35os1, Stkld1, Stmn1-rs1, Strap, Strbp, Stx5a, Stxbp2, Styk1, Sult1a1, Sumf2, Supt16, Supt20, Svil, Syf2, Syna, Synpo, Synrg, Syt5, Sytl1,
Taf1c, Taf1d, Taf7, Taf8, Tagln, Taok2, Tap2, Tapbp, Tars2, Tbc1d13, Tbc1d22bos, Tbcel, Tbx3, Tbxa2r, Tcn2, Tcp1, Tdrd7, Ten1, Tent5d, Terb1, Terf2, Tet3, Tex54, Tfdp1, Tfip11,
Tgfb1i1, Tgfbr3l, Tgoln1, Tgoln2, Themis3, Thoc2l, Thumpd1, Ticam1, Tigd3, Timm10b, Timm8b, Tinf2, Tlcd1, Tlcd2, Tln1, Tm2d3, Tm6sf2, Tma7, Tmbim6, Tmc4, Tmc6, Tmed2, Tmed4, Tmed9, Tmem106a,
Tmem134, Tmem14c, Tmem150b, Tmem167b, Tmem176a, Tmem176b, Tmem179b, Tmem185b, Tmem190, Tmem203, Tmem208, Tmem209, Tmem210, Tmem214, Tmem219, Tmem223, Tmem230, Tmem234, Tmem33, Tmem38a, Tmem41a, Tmem79, Tmem81, Tmem86b, Tmem87a,
Tmem88, Tmem89, Tmod4, Tmprss4, Tmsb4x, Tmx2, Tmx3, Tnfrsf18, Tnfrsf4, Tnfsf13, Tnk1, Tob1, Tomm22, Tomm40, Tomm5, Tomm6os, Tonsl, Tor1aip2, Tpi1, Tpt1, Traf4, Traf7, Trafd1, Trak1, Trappc4,
Trim28, Trim39, Trim65, Trir, Trmt1, Trmt10c, Trmt112, Trmt13, Trmt44, Trmt5, Trp53bp1, Trp53tg5, Trpc1, Trub2, Tsfm, Tssc4, Tssk2, Tssk3, Tstd1, Ttc9c, Tti1, Ttll5, Tubb4b, Tubgcp5, Tusc2,
Tut1, Tut7, Txk, Txn2, Txndc17, Ubald2, Ubap1l, Ubc, Ube2d2b, Ube2d3, Ube2frt, Ube2j1, Ube2q1, Ube2s, Ubfd1, Uba52, Ubl4a, Ubqln2, Ubxn1, Ubxn6, Uchl4, Uck1, Uckl1os, Ugt1a2, Ugt1a6b,
Ulk3, Uqcrc1, Uqcrq, Urah, Urb2, Usb1, Usp20, Usp21, Utp20, Utp25, Utrn, Uvssa, Vapb, Vasn, Vcpkmt, Vdac2, Vil1, Vipas39, Vma12, Vps11, Vps13d, Vps51, Vps52, Wac, Washc3,
Wbp1, Wdr13, Wdr45, Wfikkn1, Wipf3, Wnk4, Xab2, Xaf1, Xbp1, Xkr8, Xpc, Yif1a, Yipf1, Yipf2, Yipf3, Ykt6, Yod1, Ypel3, Ythdf2, Yy2, Zbp1, Zbtb11, Zbtb22, Zbtb38, Zbtb6,
Zc2hc1b, Zc3h12a, Zc3h18, Zdhhc9, Zfand4, Zfas1, Zfp281, Zfp287, Zfp319, Zfp35, Zfp36l2, Zfp39, Zfp46, Zfp513, Zfp646, Zfp652, Zfp653, Zfp654, Zfp655, Zfp668, Zfp68, Zfp703, Zfp708, Zfp715, Zfp740,
Zfp747, Zfp764l1, Zfp768, Zfp791, Zfp866, Zfp871, Zfpl1, Zfyve9, Zglp1, Zkscan7, Zmat2, Zmat5, Zmiz2, Zmynd15, Znfx1, Znhit2, Zranb1, Zrsr2, Zscan25, Zswim1, Zup1
